# eosinophil differentiation

Organism: Mus musculus
Source: Gene Ontology annotations
Aspect: biological process
Evidence codes: IDA direct assay; IEA electronic annotation; ISO sequence orthology

The process in which a relatively unspecialized myeloid precursor cell acquires the specializes features of an eosinophil.

Genes annotated directly (6):
- Il5 (interleukin 5): acts upstream of or within, ISO
- Il25 (interleukin 25): acts upstream of or within, IDA PMID:12077275
- Stat5a (signal transducer and activator of transcription 5A): involved in, IEA; ISO
- Il5ra (interleukin 5 receptor, alpha): acts upstream of or within, ISO
- Gata1 (GATA binding protein 1): involved in, IEA
- Lyn (Lyn proto-oncogene, Src family tyrosine kinase): involved in, ISO

Further genes annotated to more specific terms (1):
Gata2

Identifier: GO:0030222
Synonyms: eosinophil cell differentiation
Parent terms: is a granulocyte differentiation; is a cell development
Child terms with annotated genes: eosinophil fate commitment (2)
